# thiamine-responsive megaloblastic anemia syndrome

Organism: Homo sapiens
Source: GenCC gene-disease validity submissions

Genes (1):
- SLC19A2 (solute carrier family 19 member 2): definitive (autosomal recessive, Ambry Genetics); strong (autosomal recessive, Genomics England PanelApp); strong (autosomal recessive, Labcorp Genetics (formerly Invitae)) PMID:10391221 PMID:10391222; supportive (autosomal recessive, Orphanet); 2 more

Identifier: MONDO:0009575
